adult-onset leukoencephalopathy with axonal spheroids and pigmented glia
Xenopus tropicalis, Alliance of Genome Resources disease annotations

A leukodystrophy that is characterized by progressive dementia, apraxia, apathy, impaired balance, parkinsonism, spasticity and epilepsy and has material basis in heterozygous mutation in the CSF1R gene on chromosome 5q32.

Identifier: DOID:0080523
Synonyms: adult-onset leukodystrophy with neuroaxonal spheroids; ALSP; autosomal dominant leukoencephalopathy with neuroaxonal spheroids; familial dementia, Neumann type; familial progressive subcortical gliosis; GLIOSIS, FAMILIAL PROGRESSIVE SUBCORTICAL
Parent terms: is a autosomal dominant disease; is a leukodystrophy; is a Leukoencephalopathies
Evidence codes: IEA electronic annotation

Associated genes (1):
- csf1r (colony stimulating factor 1 receptor): implicated via orthology, IEA based on CSF1R (Hsa)
